Organism: Homo sapiens
Source: Harmonizome dataset PFOCR Pathway Figure Associations 2024
Set type: pathway
Association: protein-pathway associations extracted from figures in published literature
Measurement: association by literature curation

Genes (10):
FADD, MLKL, NLRP3, RIPK1, RIPK2, RIPK3, TLR4, TNF, TRADD, TRAF2

Gene list: PMC10478980__F1
Process of necroptosis (Pathway Figure Optical Character Recognition, )
Study: PMC10478980
Link: https://pfocr.wikipathways.org/figures/PMC10478980__F1.html
